Organism: Saccharomyces cerevisiae S288C
Source: Gene Ontology annotations
Aspect: biological process
Evidence codes: IMP mutant phenotype

Genes annotated directly (2):
- CDC42 (Rho family GTPase CDC42): involved in, IMP PMID:11595741
- RHO1 (Rho family GTPase RHO1): involved in, IMP PMID:11283608

GO term: regulation of exocyst localization
Any process that modulates the localization of exocysts. An exocyst is a protein complex peripherally associated with the plasma membrane that determines where vesicles dock and fuse.
Identifier: GO:0060178
Synonyms: regulation of exocyst localisation
Parent terms: is a regulation of localization
Regulates: regulates exocyst localization
